# PAK7

Organism: Homo sapiens
Source: Harmonizome dataset KEA Substrates of Kinases
Set type: kinase
Association: substrate-kinase associations from low-throughput or high-throughput phosphoproteomics data
Measurement: association by data aggregation

p21 protein (Cdc42/Rac)-activated kinase 7. The protein encoded by this gene is a member of the PAK family of Ser/Thr protein kinases. PAK family members are known to be effectors of Rac/Cdc42 GTPases, which have been implicated in the regulation of cytoskeletal dynamics, proliferation, and cell survival signaling. This kinase contains a CDC42/Rac1 interactive binding (CRIB) motif, and has been shown to bind CDC42 in the presence of GTP. This kinase is predominantly expressed in brain. It is capable of promoting neurite outgrowth, and thus may play a role in neurite development. This kinase is associated with microtubule networks and induces microtubule stabilization. The subcellular localization of this kinase is tightly regulated during cell cycle progression. Alternatively spliced transcript variants encoding the same protein have been described. [provided by RefSeq, Jul 2008] (NCBI Entrez Gene Database, 57144)

Genes (2):
BAD, PAK5

Link: http://www.ncbi.nlm.nih.gov/gene/57144
